Organism: Mus musculus
Source: miEAA, GO Annotations indirect mature

microRNAs (1):
mmu-miR-9-5p

microRNA set: positive regulation of skeletal muscle fiber differentiation (GO:1902811)
